# GOBP_POSITIVE_REGULATION_OF_ATP_DEPENDENT_ACTIVITY

Organism: Mus musculus
Source: MSigDB 2026.2.Mm, GO biological process

positive regulation of ATP-dependent activity

Members (25):
- Adrb2 (adrenergic receptor, beta 2)
- Casr (calcium-sensing receptor)
- Strit1 (small transmembrane regulator of ion transport 1)
- Tnnt2 (troponin T2, cardiac)
- Rgn (regucalcin)
- Tnnt3 (troponin T3, skeletal, fast)
- Atp2a1 (ATPase, Ca++ transporting, cardiac muscle, fast twitch 1)
- Tor1aip1 (torsin A interacting protein 1)
- Ssbp1 (single-stranded DNA binding protein 1)
- Dnm2 (dynamin 2)
- Tpm1 (tropomyosin 1, alpha)
- Vmp1 (vacuole membrane protein 1)
- Dnajb2 (DnaJ heat shock protein family (Hsp40) member B2)
- Plscr1 (phospholipid scramblase 1)
- Dnajc24 (DnaJ heat shock protein family (Hsp40) member C24)
- Dnajc9 (DnaJ heat shock protein family (Hsp40) member C9)
- Tor1aip2 (torsin A interacting protein 2)
- Napa (N-ethylmaleimide sensitive fusion protein attachment protein alpha)
- Dnajb11 (DnaJ heat shock protein family (Hsp40) member B11)
- Ahsa1 (AHA1, activator of heat shock protein ATPase 1)
- Fgf10 (fibroblast growth factor 10)
- Zc3hav1 (zinc finger CCCH type, antiviral 1)
- Setmar (SET domain without mariner transposase fusion)
- Chtop (chromatin target of PRMT1)
- Hnrnpu (heterogeneous nuclear ribonucleoprotein U)

Exact source: GO:0032781
